# Hyperplastic labia majora

Organism: Homo sapiens
Source: Human Phenotype Ontology gene annotations

Overgrowth of the outer labia.

Genes with this phenotype in their diseases (1):
- PMM2 (phosphomannomutase 2): PMM2-CDG (ORPHA:79318, occasional)

Identifier: HP:0012882
Synonyms: Enlarged labia majora; Hyperplasia of labia majora
Parent terms: is a Abnormal labia majora morphology
